Organism: Homo sapiens
Source: Harmonizome dataset DisGeNET Gene-Disease Associations
Set type: disease
Association: gene-disease associations curated from genetic association studies
Measurement: genetic association by data aggregation from genome-wide association and other genetic association studies

Genes (12):
CCL19 CCR5 CD80 CFH CXCL10 CXCL11 CXCL13 CXCR3 FOLR2 HMGB1 IFNG TLR2

Gene list: Neuroborreliosis
Link: https://www.disgenet.org/browser/0/1/0/C0948264
